Organism: Homo sapiens
Source: Harmonizome dataset HMDB Metabolites of Enzymes
Set type: metabolite
Association: protein-metabolite associations by manual literature curation
Measurement: association by literature curation

Genes (34):
- LIPC (lipase C, hepatic type)
- LPL (lipoprotein lipase)
- PNLIPRP2 (pancreatic lipase related protein 2 (gene/pseudogene))
- LIPE (lipase E, hormone sensitive type)
- LIPG (lipase G, endothelial type)
- CD36 (CD36 molecule (CD36 blood group))
- SLC27A1 (solute carrier family 27 member 1)
- APOC3 (apolipoprotein C3)
- CETP (cholesteryl ester transfer protein)
- PNLIP (pancreatic lipase)
- PNPLA4 (patatin like domain 4, phospholipase and triacylglycerol lipase)
- DGAT1 (diacylglycerol O-acyltransferase 1)
- MGLL (monoglyceride lipase)
- CPT1A (carnitine palmitoyltransferase 1A)
- APOB (apolipoprotein B)
- DGAT2 (diacylglycerol O-acyltransferase 2)
- CPT2 (carnitine palmitoyltransferase 2)
- CPT1B (carnitine palmitoyltransferase 1B)
- APOE (apolipoprotein E)
- CES1 (carboxylesterase 1)
- CEL (carboxyl ester lipase)
- APOA4 (apolipoprotein A4)
- LIPA (lipase A, lysosomal acid type)
- MTTP (microsomal triglyceride transfer protein)
- APOA1 (apolipoprotein A1)
- LIPF (lipase F, gastric type)
- PNLIPRP1 (pancreatic lipase related protein 1)
- PNPLA3 (patatin like domain 3, 1-acylglycerol-3-phosphate O-acyltransferase)
- MOGAT1 (monoacylglycerol O-acyltransferase 1)
- APOA5 (apolipoprotein A5)
- P4HB (prolyl 4-hydroxylase subunit beta)
- MOGAT3 (monoacylglycerol O-acyltransferase 3)
- PLB1 (phospholipase B1)
- MOGAT2 (monoacylglycerol O-acyltransferase 2)

Gene list: TG(14:1(9Z)/18:4(6Z,9Z,12Z,15Z)/24:1(15Z))
Link: http://www.hmdb.ca/metabolites/HMDB48283
